Organism: Caenorhabditis elegans
Source: WormBase phenotype annotations

Genes whose perturbation gives this phenotype (3):
- K01A2.12 (MiRP K channel accessory Subunit): (RNAi) WBPaper00025063
- mps-2 (MiRP K channel accessory Subunit): (RNAi) WBPaper00025063
- mps-3 (MiRP K channel accessory Subunit): (RNAi) WBPaper00025063

Further genes annotated to more specific terms (5):
- che-1 (C2H2-type domain-containing protein;Transcription factor che-1)
- odr-1 (guanylate cyclase)
- osm-3 (Osmotic avoidance abnormal protein 3)
- tax-2 (Cyclic nucleotide-binding domain-containing protein)
- tax-4 (Cyclic nucleotide-gated channel)

Phenotype: sodium acetate chemotaxis variant
Any variation in the directed movement of a worm in response to a specific concentration gradient of sodium acetate. In C. elegans, at specific concentrations, sodium acetate is an attractant. Sodium acetate has also been used to assay for Na+ attraction.
Identifier: WBPhenotype:0001461
Parent terms: is a aqueous positive chemotaxis variant
Child terms with annotated genes: sodium acetate chemotaxis defective (5)
